R-loop processing
Homo sapiens, Gene Ontology annotations

A DNA metabolic process that results in the disassembly of R-loops. R-loops are three-stranded nucleic acid structures consisitng of an RNA:DNA heteroduplex and a looped-out non-template strand. Aberrant formation and persistence of R-loops block transcription elongation and cause DNA damage. Mechanisms that resolve R-loops are essential for genome stability.

Identifier: GO:0062176
Synonyms: R-loop disassembly
Parent terms: is a chromatin remodeling
Aspect: biological process
Evidence codes: IDA direct assay

Genes annotated directly (10):
- RAD54L2 (RAD54 like 2): involved in, IDA PMID:39028815
- MRE11 (MRE11 double strand break repair nuclease): involved in, IDA PMID:31537797
- DDX23 (DEAD-box helicase 23): involved in, IDA PMID:28076779
- NBN (nibrin): involved in, IDA PMID:31537797
- SIRT7 (sirtuin 7): involved in, IDA PMID:28790157
- PRIMPOL (primase and DNA directed polymerase): involved in, IDA PMID:30478192
- RAD50 (RAD50 double strand break repair protein): involved in, IDA PMID:31537797
- DDX21 (DExD-box helicase 21): involved in, IDA PMID:28790157
- NFAT5 (nuclear factor of activated T cells 5): involved in, IDA PMID:34049076
- SRPK2 (SRSF protein kinase 2): involved in, IDA PMID:28076779
